Organism: Homo sapiens
Source: Harmonizome dataset Pathway Commons Protein-Protein Interactions
Set type: interacting protein
Association: protein-protein associations from low-throughput or high-throughput protein-protein interaction data
Measurement: association by data aggregation

Genes (4):
- POT1 (protection of telomeres 1)
- APP (amyloid beta precursor protein)
- DNM1 (dynamin 1)
- MAPK15 (mitogen-activated protein kinase 15)

Gene set: CLIC3
chloride intracellular channel 3. Chloride channels are a diverse group of proteins that regulate fundamental cellular processes including stabilization of cell membrane potential, transepithelial transport, maintenance of intracellular pH, and regulation of cell volume. Chloride intracellular channel 3 is a member of the p64 family and is predominantly localized in the nucleus and stimulates chloride ion channel activity. In addition, this protein may participate in cellular growth control, based on its association with ERK7, a member of the MAP kinase family. [provided by RefSeq, Jul 2008] (NCBI Entrez Gene Database, 9022)
Link: http://www.ncbi.nlm.nih.gov/gene/9022
